SYNJ2
Homo sapiens, miEAA, NPInter mature

microRNAs (39):
- hsa-miR-106b-3p
- hsa-miR-1207-3p
- hsa-miR-1248
- hsa-miR-1261
- hsa-miR-1294
- hsa-miR-130b-3p
- hsa-miR-1972
- hsa-miR-19b-1-5p
- hsa-miR-19b-2-5p
- hsa-miR-200a-3p
- hsa-miR-200b-3p
- hsa-miR-218-1-3p
- hsa-miR-28-3p
- hsa-miR-29a-3p
- hsa-miR-3121-3p
- hsa-miR-3127-5p
- hsa-miR-3148
- hsa-miR-3165
- hsa-miR-3180-3p
- hsa-miR-324-3p
- hsa-miR-34a-3p
- hsa-miR-34c-3p
- hsa-miR-361-3p
- hsa-miR-367-3p
- hsa-miR-376a-5p
- hsa-miR-4274
- hsa-miR-4291
- hsa-miR-500a-3p
- hsa-miR-505-3p
- hsa-miR-516b-3p
- hsa-miR-542-3p
- hsa-miR-548q
- hsa-miR-564
- hsa-miR-575
- hsa-miR-576-3p
- hsa-miR-617
- hsa-miR-646
- hsa-miR-650
- hsa-miR-675-3p
